# Natural killer (NK) cells, Breast

Organism: Mus musculus
Source: singleCellBase
Tissue: Breast

Markers, PMID 30042390 (2):
Ncr1 Ptprc

Markers, PMID 32188939 (4):
Gzma Klra3 Ncr1 Nkg7

Papers: Targeting stromal remodeling and cancer stem cell plasticity overcomes chemoresistance in triple negative breast cancer | A bioorthogonal system reveals antitumour immune function of pyroptosis
